# positive regulation of mitotic chromosome condensation

Organism: Schizosaccharomyces pombe
Source: Gene Ontology annotations
Aspect: biological process
Evidence codes: IMP mutant phenotype

Any process that activates or increases the frequency, rate or extent of mitotic chromosome condensation.

Genes annotated directly (2):
- ark1 (aurora kinase): involved in, IMP PMID:21540296
- cdc2 (cyclin-dependent protein kinase Cdk1/Cdc2): involved in, IMP PMID:10485849

Identifier: GO:1903380
Synonyms: up regulation of mitotic chromosome condensation; up-regulation of mitotic chromosome condensation; upregulation of mitotic chromosome condensation
Parent terms: is a positive regulation of cell cycle process; is a regulation of mitotic chromosome condensation; is a positive regulation of chromosome condensation
Regulates: positively regulates mitotic chromosome condensation
